CORUM
Organism: Homo sapiens
Source: Enrichr
Each entry lists subunits of a protein complex or assembly.

## Nucleic and chromatin Fanconi complex (human)
Genes: FANCA, FANCC, FANCF, FANCE, FANCG

## Nucleolar remodeling complex (NoRC complex) (human)
Genes: BAZ2A, SMARCA5

## OCT1-OBF1-DNA complex (human)
Genes: POU2F1, POU2AF1

## OCT1-OBF1-DNA-TLE1 complex (human)
Genes: POU2F1, TLE1, POU2AF1

## OCT1-SOX2 DNA-protein complex (human)
Genes: POU2F1, SOX2

## OCT2-TLE4 complex (human)
Genes: TLE4, POU2F2

## OCT4-SOX2 DNA-protein complex (human)
Genes: SOX2, POU5F1

## OGT-TRAK1-TRAK2 complex (human)
Genes: OGT, TRAK2, TRAK1

## ORC complex (origin recognition complex) (human)
Genes: ORC1, ORC2, ORC3, ORC4, ORC5, ORC6

## Oligosaccharyltransferase complex (Stt3A variant) (human)
Genes: DDOST, MAGT1, RPN1, DAD1, RPN2, STT3A

## Oligosaccharyltransferase complex (Stt3B variant) (human)
Genes: DDOST, MAGT1, RPN1, TUSC3, DAD1, RPN2, STT3B

## P-TEFb-7SKRNA-HEXIM1 complex (human)
Genes: CDK9, HEXIM1, CCNT1

## P-TEFb-BRD4-TRAP220 complex (human)
Genes: BRD4, MED1, CDK9, CCNT1

## P-TEFb-SKP2 complex (human)
Genes: CDK9, CCNT1, SKP2

## P-TEFb.1 complex (human)
Genes: CDK9, CCNT1

## P-TEFb.2 complex (human)
Genes: CDK9, CCNT2

## P-TEFb.4 complex (human)
Genes: CDK9, CCNK

## P53-BARD1-Ku70 complex (human)
Genes: XRCC6, TP53, BARD1

## PA28 complex (human)
Genes: PSME2, PSME1

## PA28gamma complex (human)
Genes: PSME3

## PAC1-PAC2 complex (human)
Genes: PSMG2, PSMG1

## PAC3-PAC4 complex (human)
Genes: PSMG4, PSMG3

## PAR-6-PAR-3-VE-cadherin complex, endothelial (human)
Genes: PARD6A, CDH5, PKHD1, PARD6G

## PAR-6-VE-cadherin complex, endothelial (human)
Genes: PARD6A, CDH5, PARD6G

## PAR3-PAR6-PALS1 complex (human)
Genes: PARD6A, PKHD1, PALS1

## PAR4-BACE1 complex (human)
Genes: PAWR, BACE1

## PAR6-CDC42 complex (human)
Genes: CDC42P2, PARD6B

## PARVB-ARHGEF6 complex (human)
Genes: PARVB, ARHGEF6

## PAX6-SOX2 DNA-protein complex (human)
Genes: SOX2, PAX6

## PAX9-MSX1 complex (human)
Genes: PAX9, MSX1

## PCI-PSA-SCG2 complex (human)
Genes: KLK3, SCG2, SERPINA5

## PCNA homotrimer complex (human)
Genes: PCNA

## PCNA-CHL12-RFC2-5 complex (human)
Genes: PCNA, RFC4, RFC5, RFC2, RFC3, CHTF18

## PCNA-DNA polymerase delta complex (human)
Genes: PCNA, POLD4, POLD1, POLD2, POLD3

## PCNA-KU antigen complex (human)
Genes: PCNA, XRCC5, XRCC6

## PCNA-MLH1-PMS1 complex (human)
Genes: PCNA, MLH1, PMS1

## PCNA-MSH2-MSH6 complex (human)
Genes: PCNA, MSH6, MSH2

## PCNA-MutS-alpha-MutL-alpha-DNA complex (human)
Genes: PCNA, MLH1, MSH6, MSH2, PMS2

## PCNA-PAF complex (human)
Genes: PCNA, PCLAF

## PCNA-p21 complex (human)
Genes: PCNA, CDKN1A

